GO term: phosphatidylinositol-4,5-bisphosphate 4-phosphatase activity
Species: Macaca mulatta
Database: Gene Ontology annotations
Description: Catalysis of the reaction: 1-phosphatidyl-1D-myo-inositol 4,5-bisphosphate + H2O = 1-phosphatidyl-1D-myo-inositol 3-phosphate + phosphate.
Identifier: GO:0034597
Synonyms: 1-phosphatidyl-1D-myo-inositol-4,5-bisphosphate 4-phosphohydrolase activity; phosphatidyl-myo-inositol-4,5-bisphosphate 4-phosphohydrolase activity
Parent terms: is a phosphatidylinositol phosphate 4-phosphatase activity; is a phosphatidylinositol-4,5-bisphosphate phosphatase activity
Aspect: molecular function
Evidence codes: IBA biological aspect of ancestor; IEA electronic annotation

Genes annotated directly (2):
- PIP4P1 (phosphatidylinositol-4,5-bisphosphate 4-phosphatase 1): enables, IEA; IBA
- PIP4P2 (phosphatidylinositol-4,5-bisphosphate 4-phosphatase 2): enables, IBA; IEA
